Organism: Mus musculus
Source: Mouse Genome Informatics, Mammalian Phenotype annotations of single-gene genotypes
Further genes annotated only to more specific terms: 331

Genes whose perturbation gives this phenotype (9):
- Alox15 (arachidonate 15-lipoxygenase): Alox15<tm1Fun>/Alox15<tm1Fun> PMID:17043146
- Cbfb (core binding factor beta): Cbfb<tm1Spe>/Cbfb<tm1Spe> PMID:8929538
- Cbl (Cbl proto-oncogene): Cbl<tm1Wlan>/Cbl<tm1Wlan> PMID:12591907; Cbl<tm1Ddlb>/Cbl<tm1Ddlb> PMID:12591907
- Chrna7 (cholinergic receptor, nicotinic, alpha polypeptide 7): Chrna7<tm1Bay>/Chrna7<tm1Bay> PMID:18083057
- Csf2rb (colony stimulating factor 2 receptor, beta, low-affinity (granulocyte-macrophage)): Csf2rb<tm1Mur>/Csf2rb<tm1Mur> PMID:8839836; Csf2rb<tm1Mur>/Csf2rb<tm1Mur> PMID:7697542; Csf2rb<tm1Cgb>/Csf2rb<tm1Cgb> PMID:7568173
- Csf3r (colony stimulating factor 3 receptor): Csf3r<tm1Eur>/Csf3r<tm1Eur> PMID:9639496
- Fgf2 (fibroblast growth factor 2): Fgf2<tm1Bas>/Fgf2<tm1Bas> PMID:10688672
- Kmt2e (lysine (K)-specific methyltransferase 2E): Kmt2e<tm1.1Hjf>/Kmt2e<tm1.1Hjf> PMID:18952892
- Myb (Myb proto-oncogene, transcription factor): Myb<tm1Jof>/Myb<tm1Jof> PMID:12941699; Myb<tm1Jof>/Myb<tm1Ssp> PMID:12941699

Phenotype: abnormal myeloblast morphology/development
any structural anomaly of the cells found in the bone marrow that give rise to the granulocyte line of blood cells
Identifier: MP:0002414
Parent terms: is a abnormal bone marrow cell morphology/development
Child terms with annotated genes: abnormal neutrophil differentiation (9); abnormal basophil morphology (127); abnormal mononuclear cell differentiation (19); abnormal eosinophil morphology (240)
